# Plasmacytoid Dendritic Cell, human - Kidney

Organism: Homo sapiens
Source: Enrichr library HuBMAP ASCTplusB augmented 2022
Set type: marker genes of a cell type
Resource: https://hubmapconsortium.github.io/ccf-asct-reporter/

Genes (102):
TAPBPL, ZNF846, ARSD, MTMR9LP, CES4A, REC8, MMRN2, ZNF418, ZNF506, ZNF83, ZNF737, MST1L, OR2A9P, NRIP2, CLEC18A, TMEM91, ZNF814, DNALI1, PINLYP, GTF2IRD2B, ZNF44, ANKDD1A, PCDHB14, C1QTNF3, DIPK2B,
TRIM38, CD4, CCDC200, NLRC3, IL18BP, FLT3, ZNF577, PCDH12, PLA2G4C, SMIM5, ZNF141, CFAP221, LPAR6, ZNF844, CD37, TRMT9B, PTPRN2, N4BP2L1, LRRC27, CAPS, FAM20A, RP11-141C7.2, ZMAT1, DENND6B, PCDHB16,
TMEM88, C18orf32, CYB5R2, CTD-2554C21.2, USHBP1, CCDC159, ZNF671, GPRASP1, CARINH, ZNF826P, LYRM9, CD200, DNAH10OS, RP11-568K15.1, ADA2, NBR2, ZNF626, AVIL, CPAMD8, ZNF154, CCDC146, PECAM1, ERV3-1, FAXDC2, ZNF788P,
DNAAF11, MTMR10, MPV17L, IL3RA, GTF2IRD2, MYO15B, UBAP1L, F2RL3, TMEM204, DRC3, ZNF439, PCDHB4, IRF9, KCNE3, ZNF785, CTC-559E9.6, ICAM2, PLGLB1, P2RY8, STAT2, ZNF486, CFLAR, DGLUCY, TSPYL3, RASA4,
ZNF781, NAIP
